mmu-miR-3061-5p
Mus musculus, Enrichr library TargetScan microRNA 2017

Set type: predicted targets of a microRNA
Resource: http://www.targetscan.org/

Genes (1795):
Mapk1, Cat, Col1a1, Gfpt1, Cdyl2, Mrps11, Ogfr, Spred1, mt-Tp, Pabpc1l2a, Ubxn2b, Kcnq3, Gfi1b, Uck2, Krt73, Desi1, Med13l, Ltbp4, Srgap2, Abca9, Msn, Krt33b, Map2, KIAA1324, Hcn4,
Bcl7a, B4galt1, Ms4a1, Arhgef38, Vgll3, Mmab, Pla2g12a, Npr3, Stk38l, Otud6b, Ece1, Midn, Fgd1, Ino80d, Lingo1, Vps13d, Grip2, Mmp28, Vax1, Exoc8, Rabl6, Cfap57, Ankrd33b, Rab6b, Sema3g,
Slc12a6, Tagap, Rarg, Rfc3, Iffo2, Grhl2, Mvd, Lrrfip1, Plekha8, Cacng4, Kcnd2, Nova1, Brsk2, Pitpna, Bach2, Fndc4, Dll4, Hpn, Dhdds, Cep85l, S1pr1, Glul, Ubac2, Grb2, Cacnb3,
Syn3, Ptp4a1, Hunk, Ssh2, Nanp, Sdk1, Bnipl, Pgp, Atg4b, Rock2, Tmem25, Sele, Dcun1d2, Arc, Ankrd44, Cltb, Kera, Pds5b, Hycc2, N4bp1, Zmym4, Antxr2, Psmd6, Slc27a1, Celf2,
Rasl12, Mdfi, NAT16, Stat3, Nlrc5, Dlgap4, Zfp36l1, Sulf2, Krt78, Epb41, Acvrl1, Gria1, Capn5, Tbl2, Sh3tc2, Csrp2, Map3k3, Oxct1, Gtpbp2, Xylt2, Mllt6, Rimkla, Exoc5, Ptprf, Vsig10l,
Spopl, Zfp41, Hdac6, Mturn, Ywhag, Ube2r2, Trim46, B3gat1, Ttn, Slc29a3, Adarb2, Serinc5, Trmo, Bpnt2, Erbin, Sh2b1, Morn5, Grem1, Slco4c1, Pygm, Kat6b, Srrm4, Slc38a4, Hat1, Camkk1,
ARL17A, Qsox1, Luzp1, Esrrb, Mapt, Slc7a14, Vegfd, Dennd5a, Aldh5a1, Hnrnpa3, ZNF469, Kctd12, Mapkapk2, Kcnip2, Ntn1, Fbf1, Gch1, Aplp2, Vti1a, Fgf9, Jade2, Cers6, Prx, Chml, Tmub1,
Col19a1, Tcfl5, Phtf2, Usp12, Cemip, ZNF292, Epb41l5, Alpk2, Ttc7, Nexmif, Calb1, Prss8, Galnt16, Gcsam, Susd3, Sh3pxd2a, Sh3gl3, Pou4f1, Rnf144b, Rbfox1, Tceanc2, Tada2b, Larp1, Itsn2, Eda,
Ttyh3, Lef1, Cdh13, Capn1, Igf2bp1, Tns1, Gins4, Dlgap2, Arpc4, Ccne2, D630045J12Rik, Tlcd2, Dok6, Adra1a, Parva, Zcchc3, Zfp592, Cep135, Ankrd13b, Kcnma1, Mad2l2, Arhgap32, Fgfr2, Olfml2a, Ank3,
Myo16, Arf1, Fibin, Ky, Kcnd3, Nek2, Tbc1d22a, Cdon, Ggt5, Ccnt2, Rab15, Sf3b3, Scd1, Usp13, Lin28b, Nxph3, Cfap263, Epx, Camk4, Taok3, Samd4b, Tspyl4, Dvl3, Atp6v0c, Pex19,
Abcc10, Syndig1l, Wdr36, Lrp2bp, Brinp2, Atp6v0e2, Rab40c, Srgap1, Klk10, Lxn, Ino80e, Pnpla5, Plekhf2, Nfia, St8sia3, Scrt2, Tom1, Cyb5rl, G3bp2, Pde5a, Rnf208, Snapc2, C15ORF56, Dnal1, Pskh1,
Tcp11l1, Btbd1, Pgm3, Ccdc68, Dennd1b, C3ORF18, Scaf1, Palm3, Khk, Snx21, Sppl2b, Slc25a45, St3gal4, Aqp6, Ccnd2, Mrpl43, Tmem86b, Dnajc27, Alpk3, Txnip, Hhla1, Smad3, Wscd1, Gpr20, Stac,
Crebbp, Duox2, Naa60, Ube2ql1, Pde11a, Pla2g15, Klhdc7a, Dgkg, Fbln1, Hmox1, Glg1, Penk, Cmtm4, Slc6a17, Sema4g, Sfmbt2, Mpz, Unc5c, Bcl2, Nbea, Rnf20, Mro, B9d2, Wfikkn2, Neto1,
Ehbp1, Nkx2-5, Samhd1, Arhgap23, Edem1, Snx4, Mapda, Fosb, Mafk, Gnb4, Mtfr1, Klf2, Hspb6, Plekha2, Adgrb1, Tead1, Snx24, VDAC1P5, Faap100, Dnajc5g, Smarcad1, Hdac5, Gpd1l, Lypla2, Cd151,
Cacna1e, Phactr2, Dock3, Nol10, Necap2, TRL-AAG2-3, Atp6v1c1, Grin2a, Zfand6, Mprip, Klf9, Arl11, Fastkd2, Cdk5r1, Ccdc50, Tbl1x, Fam124a, Cnnm1, Eln, Acsl6, Mcfd2, Larp4, Retreg3, Mtr, Clic3,
FRMD1, Brms1, Cd46, Dixdc1, Crtc1, Reep3, Iqce, Dtwd1, Cox16, Sfxn5, Fibcd1, Syn1, Slc24a3, Tdrd3, Tpk1, Kcnh2, Shroom4, Cdk19, Prdm16, Akap5, Shisa9, Acvr1b, Chmp6, Grb10, Wdr43,
Atg13, Mmaa, Fgf1, Ctdsp2, Ppargc1b, Lynx1, Cnot12, Nptx2, Syt2, Pbx1, Gdf11, Aph1a, Txndc9, Klhl42, Cdk14, Chat, Lzts2, Kcnj15, Ube2j1, Itpk1, Setd1a, Ttc23, Rara, Nalf2, Zfat,
Mettl1, Rgma, Wdr77, Dync1li2, Prelid2, Dusp4, Mynn, Rps6ka2, Recql5, Cadm4, Kcnk5, Tmtc3, Slc6a6, Soat1, Gstm4, C6ORF106, Ptpre, Tbc1d5, Arfip2, Stard3, Ccn3, Lamc2, Pigk, Zfp784, Wnk3,
Sell, Vangl2, Epha5, Ppp1r12a, Epha6, Alkal2, Emc10, Mbd6, Itpr1, Lrp3, Tmem170b, Arsb, Igfbp7, Asph, Rxra, Zzef1, Igf2, Duox1, Plpp6, Emp2, Tbx5, Adgrb2, Cabp4, Relt, Tdrd1,
Muc21, Mkln1, Smyd1, Slc6a1, Evi5l, Six6, CASC10, Ascl4, Kifc3, Shmt2, Tmem63c, Slc25a15, Fam219a, Dennd1a, Scamp5, Nat8l, Kdm6b, St6gal1, TAZ, Msrb3, Zdhhc1, Phkg2, Azin1, Csk, Atp6v0a1,
Stx3, Ptgdr, Nup98, Tmem91, Zbtb34, Sumo3, Prkca, Ppm1a, Sned1, Akap13, Lamtor3, Insm2, Coro2a, Mtmr4, Ppp2r5c, CST4, Fcna, Fxyd6, Mims2, Sufu, Ssc5d, Rtl5, Nln, Ip6k1, Ubn1,
Kif1b, Gabra2, Fbxo42, Kcnc2, Pea15a, Srgap3, Hbegf, ZNF747, Traf4, Pax2, Gopc, Cdh6, Tent5a, Pkia, Nat14, Csnk1e, Nipa1, Ttc9, Arsa, Ccdc141, Tcf21, Ralgps1, Ddo, Scn5a, Nptxr,
Arhgap28, Ca7, Gucy1a1, Lemd2, Ehd3, Pdpk1, Mme, Lztr1, Map3k13, Cplx2, UTP14C, Ankrd35, Thbs1, Angpt2, Rab37, Uros, Uvrag, Amer1, Szrd1, Impact, Erlin1, Gne, Cd83, Smarcc2, Fzd2,
Sanbr, Rap1gap2, Numbl, Il1r1, Kbtbd6, Elavl1, Gtf2e1, Gpi1, Fam167a, Chst1, Plxnb1, Mapkbp1, Abcb9, Syt6, Akap11, Tnni2, Rictor, C22ORF46, Pacsin1, Tex261, Tnfsf13, Rasl10b, Arf3, Git2, Glyctk,
Tlr8, Mfap3l, Actn2, C16ORF70, Ccdc93, Pcbp3, Diras2, Lyg2, Pop5, Ntrk2, Lrba, Onecut2, Gnai2, Stx16, Ampd2, Zfp239, Cadm3, Txlng, Siah3, Ccdc87, Ric3, Dnm1l, Cbl, Stx6, Ndst1,
Atp6v0a2, Cenpa, Sh3pxd2b, Scml4, Cds2, Ppme1, Acvr2b, Dusp5, Wnt4, Rbms3, Pcsk1, Pip5k1c, Pklr, Pdlim3, Bnc2, Vcl, Adcy1, Clic4, Kctd16, S2bpcox16, Ca12, Ptpro, Chpf, Cd5, Barhl2,
Prok2, Peds1, Pdlim4, Park7, Socs5, Rc3h1, B3gnt9, Arhgap33, Drp2, Kif1c, Chrna7, Ap3m1, Pcnp, Tmcc2, Clec12b, Usp31, Phldb1, Lgals8, Smc1b, Micos10, Otub2, Pabir2, Gfra2, Atpaf1, Itsn1,
Cert1, Cyyr1, Ppp2r2b, Lmna, Clasp1, Slc23a3, Appbp2, Bean1, Bmp8b, Kcnj14, Fmnl3, Abtb3, Plekhg1, Entrep2, Atp11b, Zfp787, Phf12, Bbs1, Sspn, Tub, Sptbn1, Dock8, Ddah1, Anapc13, Atp6v0e,
Wdr41, Ccdc89, Phf24, C1qtnf2, Ubtf, Pimreg, Ptbp1, Rbm33, Meis3, Tmem219, Arhgap42, KIAA0355, Igf1r, Sorl1, Map9, Pde4dip, Chmp4b, Atp2b4, Dusp8, Tomm20l, ALPP, Gabra6, Zfp704, Mef2c, Rasal2,
Tango6, Nkiras2, Adra2c, Itga11, Masp1, Tbkbp1, Selenot, Rhobtb3, Kdf1, ZNF576, Arl6ip5, Wt1, Slc28a3, Lrrc8c, Gpr153, Bmf, Bdnf, Cux1, Kat5, Slc28a1, Ssh1, Adam11, Jmy, C17ORF102, Gm39501,
Tmem26, Sobp, Per3, She, Prlr, Mrgbp, Aldh1l2, Nars1, Aspdh, Fbxl18, Srf, Zhx3, Commd9, Blzf1, Tmem176a, KIAA1211, Cyfip2, Upf2, Kat2b, Kri1, Itk, Htra3, Adap2, Map7d3, Cd99l2,
Snx20, Nub1, CNTNAP3B, Asb14, Bmp1, Tmem117, Smpd3, Pmepa1, Arl8a, Nup58, Enah, Cntd1, Psen1, Hoxd1, Cish, Epha2, Clip3, Kdm5b, ATP5J2-PTCD1, Crtac1, Zbed4, Hdlbp, Gatad2b, Ralb, Gata6,
Tyrobp, Adgre5, Creg1, Srl, S1pr4, Rerg, Ccnj, Il1rap, Ntsr1, Atp1b1, Angel1, Maf1, Atxn7l2, Fam53b, Prkaa2, Bend3, Cd4, Gsk3b, Usf2, Hgsnat, Micall1, Ppp6c, Nanos1, Phc3, Pan2,
Helz, Peak1, Furin, Zfp652, Camta1, C3ORF70, Kif3a, Tspan5, Ksr2, Slc7a6, Runx1t1, Qsox2, Crtc3, Ypel2, Phf8, Naa25, Slc4a7, Ache, Col4a4, Khdrbs2, Nr2f1, Rexo1, Dido1, Rab8b, Col9a1,
Stam, Abl2, Trim35, Slc12a4, Xpo5, Rapgef5, Ocln, Nid2, Bcl2l11, Plxna3, Tslp, Celf6, ZNF831, Vta1, Nhlrc3, Ipcef1, Nedd4, Limch1, Ca4, C16ORF62, Ddx17, Fiz1, Kpna1, Zdhhc3, Cdc42,
Nsg2, Tmem250, Bag1, Qrsl1, Flt4, Six1, Epha8, Pdk4, Ier3, Deaf1, Eml6, Mrpl10, Ism2, Polb, Cbx5, Hsdl1, Bnc1, Cbx2, E2f3, Zfp827, Rwdd4a, Cd44, Atp2a3, Hoxb5, C17ORF75,
Ppp1r15b, Sgsm1, Brd4, Klhdc7b, Zscan22, Apbb2, Axl, Slc25a35, Zfp655, Sipa1l3, Rbbp5, Rhof, Shisa6, B4galt3, Pappa, Hnrnpul1, Zbtb46, Eri1, Kif21b, Bcl2l15, Stk38, Prdm2, Vps37b, Sftpa1, Rap1gds1,
Ldlr, Mthfd1, Arnt2, Vsig1, Klhl31, Peg3, Stard4, Nkain1, Pknox1, Gys1, Grik3, Cyb561a3, Slc39a4, Emilin3, Ash1l, Megf6, Siae, Sgms2, Kdm4c, Nfam1, Tagln, Aldh1a2, Tsku, B3glct, H6pd,
Awat1, Cplx1, Fzd3, Col24a1, Dhcr24, Alppl2, Bcl2l13, C1ORF21, Ptgfr, Fem1a, Sox1, Nat9, Cog5, Ythdf1, Cbs, Vsig10, Stx11, Rnf121, TIGD7, Hic2, Saxo2, Ulk2, Ccdc43, Pnma5, Myo1e, Myo1c,
Shisal1, Rorb, Pdk2, Foxl2, Tmprss6, Selplg, Bcr, St18, Pou2af1, Trpc1, Stk35, Stc1, Celf3, Fn3krp, Fam114a1, Aff3, Crp, Ttbk1, C11ORF95, Trim2, Hmga1, Entpd1, C15ORF38-AP3S2, Inpp5d, Kremen1,
Colec10, Selenoi, Ddr1, Stk40, Anapc16, Notum, Pax7, Sestd1, Csmd2, Kpna3, Tmed1, Slc39a13, Tspan9, Nckap5l, Vwa5b1, Cnot11, Ptger4, Ccdc91, Gabarapl1, Endou, Nudt8, Tfec, Ptcd1, Plac8l1, Ppfia4,
Gda, Fbn1, Hectd4, Grpr, Rrp7a, Tcaf1, TMEM257, Bcdin3d, Sidt1, Slc16a14, Mras, Med15, Uqcc1, Psd3, Vwa1, Cmklr1, Nfatc4, Edc3, Cry2, Gnptab, C10ORF111, Serf2, Tmem185a, Phox2a, Sart3,
Fam185a, Sprr4, Commd1, Mtmr9, Lsamp, Tgfa, Kctd20, Tshz2, Ophn1, Kif24, Tmem138, Fam117b, Fanca, Clic5, Kdm3a, Igfn1, Tmem120b, Tbc1d24, Ptpn2, Cep104, Slc14a1, Pten, Galnt2, Ndrg1, Sp1,
Pdxk, Syngap1, Calml4, Sprn, Lhfpl2, Mecp2, Rasl10a, Disc1, Ppp2r5d, Stac2, Flt1, Gabra4, Ctif, Stk24, Slc7a8, Baz1b, Ly6e, Nsd2, Cers1, Col8a2, Igfbp5, Med18, Efna1, Sel1l, Tnfrsf1a,
Map3k2, Fndc8, Mob1b, Jrkl, Bet1l, Pex5l, Hs6st3, C11ORF68, Cox10, Ikzf4, Dyrk1a, Wee1, Sv2a, Otud7b, Phc2, Col4a6, Frmd8, Lasp1, Rapgef1, Dhps, Stxbp5l, Dusp9, Syt1, Galnt3, Slc17a4,
Golga1, Elk4, Pianp, Prdm11, Slc4a1, Fam53c, Tmem63a, C22ORF39, Cerk, Ghsr, Wdhd1, Sord, Unc80, C6ORF89, Dhx29, Zc3h10, Tgfbr2, Mbnl3, Pik3r1, Gcc1, Qprt, Eef2kmt, Txlna, St6galnac3, Cep43,
Rnf141, Nfkbid, Rabgef1, Ift27, Mapre1, Usp20, Gucd1, C1ORF56, Dpy19l1, Aldoa, Lrp10, Kmt5b, Gigyf1, Slc17a9, Naip1, Wbp2, Stk32b, Cd2, Trim67, Gsdme, Opn4, Kcnj12, Jup, Abhd2, Prr14l,
Dnajc18, Zkscan2, Ambra1, Pign, C10ORF105, Epdr1, Tmcc1, Ak3, Zfp512, Iqcj, C1ORF226, Lpp, Wdr13, Ccdc157, Exoc7, Pxn, Shc1, Rbm11, Hccs, Zkscan8, Adcy9, Foxo3, Trim62, Plekhm2, Ncoa5,
Txnrd3, Ap3s2, Neurl1a, Srcin1, Btrc, Prrg4, Ube2f, Themis2, Arpp19, Ap2b1, Ppp2r2c, Ncoa3, Samd12, Sarm1, SCD5, Cipc, Atxn7l3b, Cdc42ep1, Swsap1, Oxt, Vat1l, Ppp1r9a, Mdga1, Hmgn2-ps1, Purb,
Mxd3, Dhcr7, Rftn2, Prima1, Ado, Agl, Gm14569, Erbb2, Irf2, Ube4a, Ing5, Lig3, Myh9, Rmnd5b, Nck2, Cnot4, Hand1, Hdgf, Nrxn1, Ptger3, Atp10a, Ciapin1, Svep1, Lonp2, Bace2,
Cabp7, Mvb12b, Rab2a, Zfp212, Mn1, Kcnc4, Slc36a3, Cspg4, Msi2, Kcnn3, Pkd1l2, Zic2, Pabpc1l2b, Inca1, Zdhhc12, Nnat, Wdfy2, Prr29, Pip4k2b, Cldn11, Svip, Rhbdd1, Fam131b, Hvcn1, Vtn,
Peg10, Pou3f1, Vsx2, Tgif2, Map7, Ccp110, Arhgef12, Mblac2, Ralgps2, Hdgfl1, Prpf38a, Rbpms, Chl1, Dcp2, Cacfd1, Mospd2, Lmo3, Art4, Ptpn14, Prodh, Aldh1a3, Vtcn1, Tgfb2, C1qtnf7, Dcun1d5,
Adar, Basp1, 2900026A02Rik, Tnfrsf12a, Strn, Aip, Tanc2, ZNF764, Farp1, 4933427D14Rik, Mlycd, Ntm, Ubl4a, Dipk1a, Asgr2, Elfn2, Tmem233, Pde1b, Spata13, Tbc1d15, Aurkaip1, Unc13a, Cntn2, C11ORF84, Sap30l,
Pigl, Myo9b, Cfap61, Klhl15, Nrp1, Dgkd, Abhd10, Cpped1, Gprasp3, Lta, KRTAP10-8, Ncoa2, Man1a2, Nt5m, Dagla, Arid5b, Tifab, Actn1, Podxl, Kncn, Plekha6, Wscd2, Tm9sf4, Gsdma, Mylk4,
Plekhm3, Dlg3, Fam216b, Rad9b, SLC2A4RG, Capn15, Fermt1, C2cd5, St3gal3, Srpra, Rffl, Mgp, Lrrk2, Bbip1, Rbbp9, Mxra8, Ddx19a, Lamc3, Slc30a9, Col12a1, Ring1, Lcp1, Ednrb, Apool, Rph3a,
Gfer, Akna, Traf6, Hoxc13, Pafah2, Pitx1, Ocrl, Rab35, Slc8a2, Arhgef5, Eif2a, C6ORF222, Kras, Tmem135, Cldn19, Mgat4a, Ptprt, Tmem184b, Stau2, Mfsd2a, Sbf2, Dhrs11, Cp, HHLA2, Prrg3,
Chst15, Trim66, Rad9a, Pgbd5, Tet2, Amt, Tstd2, Niban2, Hipk2, Zfp710, Nox1, Zkscan3, Epha10, Pot1a, Olig3, POM121C, Tmem164, Ankle2, C1ORF115, Nptx1, Hhipl1, Rufy2, Parm1, Entpd7, Mical3,
Tlnrd1, Syk, Rcor1, Mrps27, ISY1-RAB43, Prune2, Trabd, Usp46, Sfrp5, Ebf3, Hemk1, Dtx1, Tmprss15, Hip1, Cln8, Acoxl, Tomm34, Dcakd, Cd59a, Slc12a1, Mapk9, Stx12, Hid1, Rab43, Wasf3,
Rhcg, Tmco4, Col15a1, C20ORF194, Supt4a, Grn, Hif1an, Prcd, Smyd5, CHRFAM7A, Bcl9l, Taf5, Plxdc1, Zfhx3, Syt13, Srek1, Kalrn, Zfp691, Mmp15, Jmjd8, Nhsl1, Zfp641, Acsm3, Prss57, Ddx6,
Tchp, Slc7a2, Pitpnm2, Fndc3b, Trappc3, Mknk2, Apba1, Eaf1, Tyw5, CNTD2, Lacc1, Alg10, Tns4, Pecam1, Pik3c2b, Ppp1r10, Gcnt1, Kbtbd11, Zer1, Grm6, Synpo2, Chrd, Sez6, Prelp, Dag1,
Gipc3, Steap2, Map1b, Bhlhb9, Snx15, Atf7, Cyth1, Krt80, Anks1, Naga, Hck, Plp2, Nfatc1, Mmp24, Nacc1, Nfkbiz, Rnf24, Scarf2, Smcr8, Plcb3, Zfp24, Tax1bp3, Mrtfb, Stn1, Alg6,
Vps39, Dennd2b, Jazf1, Arhgap36, Mtg1, Stpg3, Tgfbr3, PLAC4, Hipk1, Syt10, Myo1d, Kdm3b, Sgce, Itprid1, Lancl1, Gabbr2, Ptprq, Brap, Chst8, Sptb, Wdr20, Cd300lg, Corin, Gab1, Slc35e1,
Smarcd2, Lpgat1, Samd8, Adam19, Unkl, Trmt9b, Vangl1, Klhl5, Rps19bp1, Nipa2, Adgrd1, Secisbp2, Chst5, Lrrc14, Snx30, Cdc25a, Impa1, Hectd2, Hkdc1, Hcn3, Pcyt2, Dapk2, Epn1, Mlx, Ryr3,
Anks3, Ndor1, Nlrc3, Klk6, Tnfsfm13, Dync1i1, Nr5a1, Cachd1, Phf21b, Pogk, Gtpbp1, Gjd3, Dtx2, Taok1, Tomm40l, Pom121, Ipo9, Tnfaip2, Phldb3, Cyp2u1, Celsr1, Irx6, C9ORF139, Atp11a, Opcml,
Mpv17l, Derl3, C1qtnf3, Lyn, Rnf157, Ap3m2, Vasp, Myrip, Unc5b, Kcna3, Cables1, Vps53, Alpi, Cbx6, Cavin1, Shisa7, Ranbp10, Tnpo2, Entpd3, Baz2b, Gon4l, CHST6, Nell1, Trpm5, Plod3,
Kmt2a, Cadm2, Cd69, Frem1, Arhgef40, Myh14, C11ORF54, Rab36, Hs3st4, Ubl4b, Fgf2, Pglyrp4, Tpd52, Odf2, Sema6d, Tsc1, Nab1, Zfp148, Zfp365, Tgm2, Susd6, Dyrk1b, Vps25, Tmem154, ZNF623,
Smtn, Flrt1, Eps8l2, Gnl1, Pakap, Nr4a1, Dennd10, Prpf4, Mroh6, Cmip, Cbx4, Egln1, Psapl1, Or13a1, Phax, Plod1, KRTAP12-2, Chd6, Creb3l2, Ddhd1, Larp4b, Lmnb2, Trim41, Als2, Ripk1,
Arsk, Plk1, Irf4, Capn9, Madd, Zfp664, Sash3, Prkag1, Tbx21, Pou6f1, Trim58, Sec61a1, Gabrb3, Raph1, C11ORF45, Fbxl20, Sertad2, Btbd7, Socs4, Slc45a3, Fads2, Nap1l1, Rgs6, Kcna6, Ank,
Clcn6, Lamc1, Ak4, Dpyd, Nxpe3, Slc16a2, Pld2, CARD17, Stxbp4, Ykt6, Hmcn1, Shank3, Ensa, Atf3, Ccng2, Zbtb47, Sidt2, Brwd3, Epm2aip1, Fat3, Epb41l4b, Igf1, Thtpa, Il22ra1, Cisd3,
Kcnj5, Eif4ebp2, Nkd1, Aldh3a2, Stimate, C11ORF91, Zfp575, Syt12, Exd2, Abcg5, Dyrk2, Ezh1, Smg5, Rpgrip1l, Ehd2, A1cf, Sec62, Sez6l2, Araf, Zfp346, Itga3, Rcor3, Nid1, Slc7a4, Csdc2,
Ptpn11, Sema3f, Csmd1, ZNF362, Tnrc6b, Txlnb, Extl1, Rnf150, Chrna3, Mpp2, Erc1, Actr1a, Aff1, Fcgrt, Clec4g, Dscam, Gabra3, Atat1, Eif4e3, Cog2, C2ORF88, Muc20, Btd, Mbtd1, Igsf3,
Slc1a2, Edem3, Itga10, Ostm1, Rab3il1, Chd9, Ankrd23, Kpna6, Hspa12a, Ap2a2, Strip2, Pgm2l1, Rab11fip4, Ubash3b, Sc5d, Lhfpl3, Slc35f1, Osgin2, Atxn7l3
